PMC8020120-mmc2.xlsx-Sheet1-Vero E6 CoV-2 UP
Homo sapiens, Enrichr library Rummagene signatures

Study: PMC8020120
Set type: gene sets mined from supplementary tables of open-access papers
Resource: https://rummagene.com/

Labelled up (1358):
ABCA4, ABCC1, ABHD6, ABL2, ABTB2, ACER2, ACHE, ACTN2, ACTR3B, ACVR1, ACVR1C, ADAM12, ADAMTS6, ADCY10, ADM, ADO, ADORA2A, ADRB2, AEN, AFF1, AFF4, AGO2, AGO3, AHI1, AHRR,
AIP, AKAP1, AKAP13, AKAP17A, AKAP17BP, ALKAL1, ALOXE3, ALPK3, AMMECR1L, AMOTL2, AMZ1, ANGPTL2, ANGPTL3, ANKLE1, ANKRD1, ANKRD12, ANKRD13B, ANKRD13D, ANKRD23, ANKRD33B, ANKRD44, ANKRD9, AOC2, AOPEP, AP1S3,
APOBR, ARAP2, AREG, ARHGAP17, ARHGAP23, ARHGAP26, ARHGAP30, ARHGAP31, ARHGAP39, ARHGAP40, ARHGEF10L, ARHGEF28, ARID1A, ARID1B, ARID3A, ARID3B, ARID4B, ARID5B, ARIH2, ARRB2, ARRDC2, ARRDC3, ARRDC4, ARVCF, ASB1,
ASXL1, ATAD2B, ATF3, ATF4, ATG4A, ATOH8, ATP6V1H, ATP8B1, ATXN1, ATXN7, ATXN7L2, AUTS2, AVPI1, AXIN1, AXIN2, B3GALT6, B3GNT2, BACE2, BACH2, BAMBI, BCAN, BCAR1, BCAR3, BCL2L11, BCL3,
BCL6, BCL6B, BDNF, BEGAIN, BHLHE40, BICD1, BICRA, BIRC3, BMAL1, BMP2, BMP7, BMP8A, BMP8B, BMPR1B, BORCS8-MEF2B, BRAF, BRD1, BRD2, BRF2, BRPF1, BRPF3, BRSK2, BSN, BTBD18, BTG2,
BUD13, BYSL, C3, CACNB1, CAMKK1, CAMSAP1, CARD9, CARMIL2, CARS2, CASS4, CBARP, CBFA2T3, CCDC102A, CCDC157, CCDC17, CCDC57, CCDC62, CCDC80, CCDC81, CCDC85C, CCL2, CCL5, CCN1, CCN2, CCNB1IP1,
CCNJ, CCNL1, CCNO, CCNT1, CCNT2, CDC14A, CDC42EP1, CDC42EP2, CDC42EP3, CDC42SE1, CDK17, CDK18, CDK5R1, CDYL2, CEACAM1, CEACAM20, CEACAM5, CEACAM6, CEACAM7, CEBPB, CEL, CEP131, CEP350, CEP76, CEP85L,
CFAP70, CHAC1, CHD2, CHD5, CHD7, CHD9, CHGA, CHIC2, CHN1, CHST11, CHST3, CIART, CISH, CITED2, CLASRP, CLCF1, CLDN15, CLDN4, CLEC16A, CLIP3, CLK1, CLK4, CMPK2, CMTM8, CNKSR1,
CNKSR2, CNST, CNTFR, COG3, COL12A1, COL6A3, CORO2B, CPEB2, CPEB3, CPEB4, CPT1B, CRAMP1, CRB2, CREB1, CREB5, CREBBP, CREBRF, CREBZF, CRY1, CRY2, CSF1, CSNK2A2, CSNK2B, CSPP1, CSRNP1,
CSRNP3, CTIF, CTPS1, CTU2, CTXN1, CUBN, CWC25, CXCL1, CXCL10, CXCL11, CXCL2, CXCL3, CXCR6, CYLD, CYP17A1, CYP1B1, CYP27B1, CYP2C18, CYP2C19, CYP2C9, CYP2D6, CYP2D7, DAAM1, DAB2IP, DAGLA,
DAPK3, DBF4, DCAF4, DCAF4L1, DCAF4L2, DCBLD1, DCLK2, DCUN1D3, DDIT3, DDIT4, DDR2, DDX10, DDX31, DDX51, DDX60, DENND1B, DENND4B, DEPP1, DGKE, DHRS2, DHTKD1, DHX33, DHX37, DHX58, DIDO1,
DIP2C, DISP2, DLC1, DLGAP1, DLL3, DLX1, DNAH17, DNAH7, DNAJA2, DNAJA3, DNAJB5, DNHD1, DNMBP, DOCK10, DPF1, DTNA, DUS3L, DUSP1, DUSP10, DUSP14, DUSP16, DUSP2, DUSP4, DUSP5, DUSP8,
DYNC1I1, DYRK1A, DZIP1L, E2F3, E2F4, EBF1, EBF4, EDN1, EDN2, EEA1, EEF1D, EEF2, EEFSEC, EFCAB6, EFNA1, EGFR, EGR1, EHD4, EIF2AK3, EIF3K, EIF4ENIF1, ELK1, ELK4, ELL, ELL2,
ELMO3, EMSY, ENTPD7, EPC1, EPHA2, EPHA4, EPN1, ERC1, ERCC6, ERN1, ERRFI1, ESR2, ETS2, ETV3, EVC2, EVPL, EXOSC9, F3, FAM110A, FAM124A, FAM131A, FAM135A, FAM13A, FAM13B, FAM171A1,
FAM171B, FAM174C, FAM193A, FAM193B, FAM53B, FAM90A1, FAM90A10, FAM90A12, FAM90A13, FAM90A14, FAM90A15, FAM90A16, FAM90A17, FAM90A18, FAM90A19, FAM90A20, FAM90A22, FAM90A23, FAM90A24, FAM90A26, FAM90A27P, FAM90A2P, FAM90A5, FAM90A7, FAM90A8,
FAM90A9, FARS2, FAU, FBLL1, FBXO28, FBXO38, FBXO41, FBXO42, FBXW11, FBXW7, FGD4, FGD6, FGF2, FHIP1A, FHIP2A, FHOD3, FIGN, FILIP1L, FLACC1, FLCN, FLRT3, FMN2, FMO2, FMO3, FNBP4,
FNDC3A, FOS, FOSB, FOSL1, FOXA1, FOXC2, FOXJ3, FOXK2, FOXN1, FOXN2, FOXN3, FOXO1, FOXO3, FOXO6, FRMD4A, FRMD6, FRS2, FUT1, FUT4, FYN, FZD9, GADD45A, GADD45B, GAREM2, GARIN4,
GATA2, GATAD2B, GBGT1, GBP1, GBP2, GBP3, GBX2, GCNT7, GDF11, GEM, GFOD1, GLI3, GLIS1, GLIS3, GMEB2, GNA13, GON4L, GPATCH2, GPATCH3, GPBP1, GPCPD1, GPM6B, GPR15, GPR176, GPR37,
GPRC5D, GRAMD1A, GRAMD1B, GRAMD4, GRB10, GREB1L, GRHL1, GRK2, GSE1, GTF2H4, GTF2IRD1, GTF3C4, GTPBP6, GXYLT2, GZF1, H1-2, H1-6, H2AC18, H2AC19, H2AC20, H2AC25, H2AC4, H2AC7, H2AC8, H2BC13,
HAVCR2, HBEGF, HCFC2, HCLS1, HCN2, HEATR9, HECTD2, HELZ2, HERC6, HES1, HIC2, HINFP, HIRA, HIVEP1, HIVEP2, HIVEP3, HLX, HMGXB3, HNRNPDL, HPS5, HS3ST3A1, HYDIN, ICAM1, ID1, ID2,
ID3, IER2, IER3, IER5, IFFO2, IFI44, IFI44L, IFIH1, IFIT1, IFIT1B, IFIT2, IFIT3, IFITM10, IFNAR2, IFNGR2, IFNL1, IFNL2, IFNL3, IFNLR1, IFRD1, IGF2BP1, IGFBP5, IGHMBP2, IGSF9, IKBKE,
IL11, IL12RB2, IL17RE, IL1A, IL4I1, ING1, ING3, INHBA, INHBE, INKA2, INO80D, INPP1, INTS6, INTU, IP6K3, IPPK, IQCC, IRAK2, IRF1, IRF5, IRF7, IRF9, ISG15, ISG20, ISL2,
ITGB8, ITPKC, ITPRIP, ITSN2, JADE1, JARID2, JAZF1, JMJD1C, JMJD7-PLA2G4B, JPH1, JUN, JUNB, KANSL1, KANSL2, KAT6A, KCNE4, KCNH4, KCNK5, KCNN1, KCTD13, KCTD2, KDM4B, KDM4C, KDM5B, KDM6A,
KDM6B, KDM7A, KDM8, KIAA0753, KICS2, KIF1C, KIF26B, KLF10, KLF11, KLF15, KLF16, KLF2, KLF4, KLF6, KLF7, KLHL15, KLHL26, KLHL3, KLHL36, KLRD1, KMT2B, KMT2C, KMT2E, KPNA4, KRABD3,
KRT17, KRT80, KSR1, LAMA5, LAMB3, LARP1B, LATS2, LCAT, LCMT2, LCT, LDLR, LEPR, LHX2, LIF, LIG4, LIN37, LINS1, LMCD1, LONRF1, LRCH1, LRFN1, LRIG2, LRIG3, LRP4, LRRC24,
LRRC39, LRRC42, LRRFIP2, LRRTM2, LRTM3, LTB4R2, LTBP1, LTBP2, LURAP1L, LZTS1, MAB21L3, MAFF, MAFG, MAFK, MAGI1, MAML2, MAMLD1, MAP2K3, MAP2K4, MAP3K13, MAP3K14, MAP3K8, MAP6D1, MAP7D2, MAPKAPK3,
MARCHF1, MARCHF3, MARS2, MAST1, MATN2, MAU2, MBD1, MCL1, MED12L, MED27, MEF2A, MEF2B, MEF2D, MEGF9, MEIS1, METRNL, METTL1, METTL22, MEX3D, MFNG, MFSD2A, MICA, MICAL2, MICAL3, MICB,
MID1IP1, MIDEAS, MIER2, MIER3, MIIP, MITF, MLANA, MLLT10, MLXIP, MMP17, MOCS3, MOK, MON1A, MORC3, MPP3, MRC1, MRGBP, MRTFA, MSANTD4, MT-ATP6, MT-CO1, MT-CO2, MT-CO3, MT-CYB, MT-ND1,
MT-ND2, MT-ND3, MT-ND4, MT-ND4L, MT-ND5, MT-ND6, MTA1, MTCL1, MTF1, MTG2, MTHFD2L, MTMR10, MTMR3, MTSS2, MTUS2, MXD1, MXI1, MYO10, MYO16, MYO1A, MYOM3, MYSM1, N4BP3, NAB2, NABP1,
NAV2, NAV3, NCF1, NCF1B, NCF1C, NCKAP5L, NCOA6, NDUFAF4, NDUFAF5, NEDD9, NEFL, NEK11, NELFA, NETO1, NEURL3, NFAT5, NFATC2, NFIL3, NFKB1, NFKB2, NFKBIA, NFKBIB, NFKBID, NFKBIE, NFKBIZ,
NGF, NIM1K, NKX3-1, NOAZFP, NOCT, NOL4L, NOP53, NOP56, NOTCH1, NPPB, NPR2, NR1D1, NR1D2, NR2C2AP, NR2F1, NR3C1, NR4A1, NR4A2, NR4A3, NR6A1, NRBF2, NRF1, NRG1, NRP2, NSD2,
NTN1, NUAK1, NUAK2, NUFIP1, NUP42, NUP98, NXN, NXPH3, OAS1, OASL, OBSCN, ODC1, OLA1, OPTN, OR2V1, OSGIN1, OTUB2, OTUD1, P2RX7, PABPC1, PABPC1L, PABPC3, PAG1, PALM2AKAP2, PAPPA,
PAPSS2, PAXIP1, PCGF2, PDE4B, PDE4D, PDLIM2, PDZD2, PDZD8, PELI1, PER1, PER2, PER3, PEX5, PFDN5, PFKFB3, PGLS, PGM5, PHACTR2, PHC2, PHF12, PHF21A, PHF21B, PHLDB3, PHLPP1, PHLPP2,
PIAS4, PIBF1, PID1, PILRB, PIM1, PIM3, PIP5K1A, PLA2G4B, PLA2G4C, PLAUR, PLCXD2, PLEKHA4, PLEKHG3, PLEKHG6, PLEKHH3, PLEKHM2, PLK2, PLK3, PLPPR3, PLXNA2, PNMA8A, PNP, POC1A, POGZ, POLR1E,
POLR1G, POLR1H, POLR3A, POLR3E, POU2F1, POU6F1, PPARG, PPARGC1A, PPARGC1B, PPFIA1, PPFIA3, PPM1D, PPM1K, PPP1R15A, PPP1R15B, PPP1R18, PPP1R3B, PPP1R3C, PPP1R3F, PPP2R2B, PPP2R2D, PPP3CC, PPRC1, PRAG1, PRDM1,
PRDM15, PRICKLE2, PRKCE, PRKG1, PROSER2, PRPF18, PRPF6, PRSS36, PRTG, PSD3, PSG1, PSG3, PSG4, PSG6, PSG7, PSG8, PSG9, PSMG4, PTAR1, PTBP2, PTCD1, PTCH1, PTGER4, PTGIS, PTP4A1,
PTPN14, PTPN21, PTPRD, PTPRE, PTX3, PUS1, PVR, PWWP2B, PWWP3B, PXDC1, RAB12, RAB20, RAB30, RAB3IL1, RAB3IP, RABGEF1, RACK1, RAD52, RAD54L2, RALGDS, RANBP17, RANGAP1, RAP1GAP, RAPGEF2, RAPH1,
RAPSN, RARA, RASAL2, RASGEF1B, RASGEF1C, RASGRP1, RASL11B, RASSF1, RASSF4, RASSF5, RBBP6, RBM15, RBM20, RBM27, RBM33, RBM5, RBMS2, RC3H2, RCAN1, RCOR3, REL, RELB, RELT, RETREG1, REV1,
REV3L, REXO4, RFNG, RFX2, RFX3, RFX7, RGS2, RGS20, RGS7, RGS9, RHOB, RIBC1, RICTOR, RIGI, RILPL1, RIN2, RIPK2, RIPK4, RLF, RMC1, RNASE10, RND3, RNF214, RNF215, RP1,
RPL19, RPL23, RPL27, RPL27A, RPL28, RPL32, RPL37, RPL5, RPL9, RPLP0, RPLP0P6, RPLP1, RPLP2, RPS12, RPS14, RPS16, RPS20, RPS24, RPS27A, RPUSD2, RPUSD4, RRAGB, RRP12, RRP8, RRP9,
RRS1, RSAD2, RUNDC3B, RUNX1, RUNX2, RUNX3, RUSC2, RYBP, RYR2, S100A4, SACK1G, SAMD4A, SARM1, SASH1, SASS6, SBNO2, SCAF4, SCARF2, SCEL, SCHIP1, SCN2B, SCN5A, SCYL1, SCYL2, SDC4,
SDHAF1, SEC24A, SELPLG, SEMA3A, SEMA4A, SEMA7A, SENP7, SERGEF, SERTAD1, SERTAD2, SESN2, SETD2, SETD4, SETD5, SETDB1, SFSWAP, SFTPB, SGK1, SH2B3, SH2D3C, SH2D5, SH3BP4, SH3BP5, SH3RF1, SH3RF3,
SH3TC1, SHROOM3, SHROOM4, SIAH2, SIK1, SIPA1L3, SIX4, SKIDA1, SLC12A2, SLC1A3, SLC20A1, SLC20A2, SLC22A15, SLC23A2, SLC24A2, SLC25A25, SLC25A3, SLC25A33, SLC25A37, SLC25A38, SLC35D1, SLC35E4, SLC35G2, SLC38A5, SLC3A2,
SLC5A11, SLC6A12, SLC6A13, SLC71A1, SLC7A10, SLC7A6, SLC8A2, SLC9A2, SLCO4A1, SLCO5A1, SLFNL1, SMAD6, SMAD7, SMAD9, SMG1, SMIM15, SMURF1, SNAPC4, SNCG, SNIP1, SNRK, SNX16, SOBP, SOCS3, SOCS6,
SOD2, SOWAHC, SP110, SPAG1, SPATA2, SPATS2, SPECC1, SPEN, SPINDOC, SPRED1, SPRED3, SPRY2, SPRY4, SPTBN5, SPTLC2, SQSTM1, SRFBP1, SRGAP1, SRSF7, SS18L1, SSH2, ST3GAL1, ST6GALNAC2, STAC, STAC3,
STARD13, STK40, STPG4, STX11, SUPV3L1, SURF2, SURF6, SUSD6, SV2A, SVIL, SYBU, SYNE3, SYNJ1, SYNJ2, SYTL3, SZT2, TADA2B, TAF1A, TAF1D, TAF4B, TAGLN, TAMALIN, TANC1, TBC1D10A, TBC1D10B,
TBC1D22B, TBC1D30, TBR1, TBX19, TBX2, TBX20, TDG, TECTA, TENT4A, TENT4B, TENT5B, TET2, TET3, TEX101, TFAP4, TFEB, TGFA, TGFB2, TGFBRAP1, TGIF2, THBS1, TIAM1, TIAM2, TICAM1, TIGD3,
TIGD5, TIMM44, TIPARP, TLE3, TLK2, TLR9, TMC7, TMEM132B, TMEM140, TMEM150B, TMEM184A, TMEM198, TMEM201, TMEM238, TMOD4, TNFAIP3, TNFRSF10A, TNFRSF10B, TNFRSF10C, TNFRSF10D, TNFRSF1A, TNFRSF1B, TNFRSF9, TNFSF15, TNFSF4,
TNIP1, TNIP2, TNRC6A, TNRC6C, TOP3B, TPM2, TPT1, TPT1P8, TRAF1, TRAF3, TRAF4, TRANK1, TRAPPC14, TRIB3, TRIM11, TRIM16, TRIM16L, TRIM26, TRIM35, TRIM47, TRIM52, TRIO, TRIP10, TRMT44, TRMT61A,
TSC1, TSC22D2, TSPAN11, TTC28, TTC39B, TTC4, TTC6, TTC7B, TTLL11, TTYH2, TUFT1, TYW5, UBA2, UBA52, UCKL1, UIMC1, ULBP1, ULBP2, ULBP3, URB1, URB2, USP15, USP21, USP30, USP31,
USP36, USP37, USP42, USP43, USP6NL, USPL1, UTP15, UVRAG, VAV2, VCPKMT, VEGFA, VEGFC, VTN, VWCE, WDR37, WDR74, WTAP, XBP1, XPO6, YOD1, YTHDC1, YTHDF1, YY1AP1, ZBTB10, ZBTB11,
ZBTB17, ZBTB18, ZBTB2, ZBTB20, ZBTB21, ZBTB34, ZBTB35, ZBTB39, ZBTB43, ZBTB46, ZBTB48, ZBTB49, ZC3H12A, ZC3H12C, ZC3HAV1, ZCCHC2, ZCCHC8, ZEB2, ZFAND2A, ZFAND5, ZFP36, ZFYVE28, ZHX3, ZMIZ2, ZNF124,
ZNF136, ZNF142, ZNF180, ZNF2, ZNF202, ZNF205, ZNF250, ZNF263, ZNF267, ZNF274, ZNF276, ZNF280D, ZNF292, ZNF3, ZNF316, ZNF317, ZNF324, ZNF324B, ZNF335, ZNF35, ZNF367, ZNF385A, ZNF398, ZNF408, ZNF423,
ZNF446, ZNF451, ZNF469, ZNF471, ZNF473, ZNF48, ZNF503, ZNF507, ZNF513, ZNF516, ZNF536, ZNF574, ZNF597, ZNF622, ZNF654, ZNF668, ZNF670, ZNF703, ZNF707, ZNF746, ZNF764, ZNF787, ZNF821, ZNF827, ZNFX1,
ZRANB1, ZSCAN10, ZSCAN20, ZSCAN22, ZSCAN25, ZSWIM4, ZSWIM6, ZZEF1
